ETV7 human tf ARCHS4 coexpression
Homo sapiens, Enrichr library ARCHS4 TFs Coexp

Set type: genes whose expression correlates most with the named gene across public RNA-seq samples
Resource: http://amp.pharm.mssm.edu/archs4

Genes (299):
USP18, TNRC18P2, USB1, LAP3, FRG1EP, NEURL3, CALHM6, CHIC2, NINJ1, LYN, SNX10, OGFR, IL3RA, SAMD9, TOR4A, TRIM22, CLEC4D, C1QA, CCL8, UNC93B1, BATF2, UNC93B6, CSF2RB, DDX60, RSAD2,
RP11-366M4.15, CASP4, ENAM, TLR8, ISG15, CH17-8C20.5, STX2, TNFAIP6, SBNO2, TOR1B, GBP1, DTX3L, SQOR, VPS45, FPR2, ZBP1, MARCHF1, LILRB4, SP110, SPDYE5, TRAFD1, H2BC16P, IFITM2, HLA-E, SHFL,
STX11, NCF1C, PILRA, LITAF, NOD2, NCF2, RP2, LAMP3, ACSL1, LILRB1, DEDD2, TNFAIP2, ZC3H12A, RPSAP67, RP11-641C17.4, LILRA6, IRF1, AP5B1, PSTPIP2, MX1, RPL35P4, TMEM176B, PCYT1A, WARS1, TMEM62,
BTN3A3, PIWIL4, APOL6, TAP1, SOCS1, TNFRSF14, IRGM, MSH5-SAPCD1, HLA-C, TRIM14, SLC31A2, CIMAP1B, PRORY, TMEM39B, IRF9, DRAM1, CCR5, RNF19B, TMEM140, MFN1, ADPGK, LGALS9, PTGIR, SLC2A6, OAS3,
OSTF1, NIPAL4, ZNF141, NFKBIE, HLA-DRB1, CXCL9, ELOCP31, DHX58, SMG7, PSMB9, GSDMD, HLA-B, EHD1, RHBDF2, HAPLN3, ETV3L, AQP9, TAP2, FCAMR, RP3-391O22.3, RIGI, SOD2, LST1, XAF1, CCL3L3,
SLC46A3, RNPEPL1, VN1R7P, SLC15A3, RTP4, PARP9, NADK, IFIT1, OAS1, CD40, ZNFX1, MVP, SOCS3, LY6E, DUSP2, DMP1, IRF7, DBNL, AP1AR, MEFV, MX2, OSCAR, TLR2, TNFRSF1B, TRAF1,
RP11-927P21.9, PML, GBP3, APOL2, P2RX4, STAT1, HLX, PSMC1P3, SMAD1, TRIM25, NFKB1, HCAR2, SLAMF7, GBP5, AC004980.7, ACTR3P2, PARP12, CXCL10, TNIP3, IDO1, GGNBP1, DDX60L, RP4-592A1.2, RPL31P52, UBE2L6,
IFIT3, FBXO46, GABRR2, CXCL11, ANKRD22, RB1, SCO2, CD274, NCF1, RIPK1, ITSN2, APOL3, TMEM150B, MSC, RP11-726G23.12, LILRB3, CASP5, APOL1, RHOT1P3, GBP2, IFIT2, OASL, TNF, CRLF2, CD80,
PARP10, NBDY, IL15RA, ARSA, IFI30, CASP1, FFAR2, IL10, IL15, GSAP, LILRB2, PSMC1P2, XXBAC-BCX360G3.2, SOCS2, PANX2, NACAP2, BCL3, IFI44, TDRD7, HCK, IL4I1, XXBAC-BPG541D20.6, FFAR3, OAS2, GIMAP8,
RELB, ICAM1, HELZ2, CT83, PRKD2, GCH1, NAMPTP1, MYD88, SIGLEC1, NCF1B, STIMATE, PARP14, TYMP, MTND2P13, COXFA4L3, IL27, GPR132, TNIP1, TNFSF10, ZFAND2B, LILRA3, TYROBP, N4BP1, EPSTI1, SAMD9L,
HLA-A, TICAM1, PSMC1P12, TRIM21, STAT2, IFIH1, MCHR2, UBE2Z, RPE, APOBEC3A, ACOD1, IL10RA, PSMB10, QRFP, SHLD2P2, IFI44L, RNF103-CHMP3, FBXO3, IFI6, IRF2, GBP4, HERC5, PLSCR1, SPSB1, AC083873.4,
PDE6D, HERC6, FCGR1BP, LILRA5, HMGB1P3, IFI35, IL1RN, PRX, TMEM222, STIMATE-MUSTN1, RP11-1G11.2, IFITM3, RPL7P45, GRAMD1A, NFKB2, XXBAC-BPG554J19.2, OR52K3P, ADORA2A, CLEC4E, TRANK1, CMPK2, RPSAP69, SECTM1, RPEL1
